Organism: Mus musculus
Source: miEAA, GO Annotations indirect mature

microRNAs (205):
mmu-miR-511-5p, mmu-miR-3095-3p, mmu-miR-3093-3p, mmu-miR-223-3p, mmu-miR-1946a, mmu-miR-10b-5p, mmu-miR-453, mmu-miR-466d-3p, mmu-miR-217-5p, mmu-miR-125a-3p, mmu-miR-669f-3p, mmu-miR-669c-3p, mmu-miR-204-5p, mmu-miR-1933-3p, mmu-miR-200a-3p, mmu-miR-669d-5p, mmu-miR-3110-5p, mmu-miR-208a-3p, mmu-miR-466l-3p, mmu-miR-7025-5p, mmu-miR-151-5p, mmu-miR-7220-5p, mmu-miR-138-5p, mmu-miR-377-3p, mmu-miR-1b-5p,
mmu-miR-92a-2-5p, mmu-miR-466q, mmu-miR-7a-5p, mmu-miR-344c-3p, mmu-miR-466n-3p, mmu-miR-29a-5p, mmu-miR-767, mmu-miR-3065-5p, mmu-miR-291a-3p, mmu-miR-590-5p, mmu-miR-125b-5p, mmu-miR-129-1-3p, mmu-miR-34a-5p, mmu-miR-449a-5p, mmu-miR-3066-5p, mmu-miR-3071-5p, mmu-miR-1904, mmu-miR-363-5p, mmu-miR-713, mmu-miR-546, mmu-miR-19b-3p, mmu-miR-344f-3p, mmu-miR-3113-5p, mmu-miR-876-5p, mmu-miR-3473c,
mmu-miR-135a-5p, mmu-miR-351-5p, mmu-miR-30e-5p, mmu-miR-3971, mmu-miR-499-5p, mmu-miR-466a-5p, mmu-miR-27a-3p, mmu-miR-3095-5p, mmu-miR-3105-3p, mmu-miR-181a-5p, mmu-miR-210-3p, mmu-miR-466d-5p, mmu-miR-687, mmu-miR-15b-5p, mmu-miR-1251-5p, mmu-miR-1192, mmu-miR-429-3p, mmu-miR-665-3p, mmu-miR-466f-5p, mmu-miR-297b-3p, mmu-miR-208a-5p, mmu-miR-320-3p, mmu-miR-105, mmu-miR-344-3p, mmu-miR-466p-5p,
mmu-miR-501-3p, mmu-miR-704, mmu-miR-29a-3p, mmu-miR-302a-3p, mmu-miR-3102-3p, mmu-miR-296-3p, mmu-miR-709, mmu-miR-384-3p, mmu-miR-381-3p, mmu-miR-342-3p, mmu-miR-339-5p, mmu-miR-340-5p, mmu-miR-1187, mmu-miR-122-5p, mmu-miR-466b-3p, mmu-miR-128-3p, mmu-miR-6998-3p, mmu-miR-1971, mmu-miR-17-5p, mmu-miR-29c-3p, mmu-miR-466a-3p, mmu-miR-466k, mmu-miR-5127, mmu-miR-21a-5p, mmu-miR-3089-5p,
mmu-miR-24-3p, mmu-miR-425-5p, mmu-miR-338-3p, mmu-miR-338-5p, mmu-miR-302d-3p, mmu-miR-542-3p, mmu-miR-103-3p, mmu-miR-1258-5p, mmu-let-7c-5p, mmu-miR-23b-3p, mmu-miR-7b-5p, mmu-miR-3064-3p, mmu-miR-295-3p, mmu-miR-539-3p, mmu-miR-654-3p, mmu-miR-1927, mmu-miR-378a-3p, mmu-miR-3470b, mmu-miR-324-3p, mmu-miR-190a-5p, mmu-miR-133a-3p, mmu-miR-467g, mmu-miR-7018-5p, mmu-miR-22-3p, mmu-miR-3100-3p,
mmu-miR-686, mmu-miR-15a-5p, mmu-miR-582-5p, mmu-miR-466i-5p, mmu-miR-706, mmu-miR-449b, mmu-miR-124-3p, mmu-miR-466e-5p, mmu-miR-434-3p, mmu-miR-10a-5p, mmu-miR-669m-3p, mmu-miR-1199-5p, mmu-miR-290a-5p, mmu-miR-497a-5p, mmu-miR-449c-5p, mmu-miR-466e-3p, mmu-miR-146b-5p, mmu-miR-3082-5p, mmu-miR-3087-3p, mmu-miR-466p-3p, mmu-miR-5135, mmu-miR-467a-5p, mmu-miR-503-5p, mmu-miR-1195, mmu-miR-717,
mmu-miR-672-3p, mmu-miR-466c-3p, mmu-miR-451a, mmu-miR-5125, mmu-miR-5626-3p, mmu-miR-668-3p, mmu-miR-495-3p, mmu-miR-804, mmu-miR-150-5p, mmu-miR-23a-3p, mmu-miR-878-5p, mmu-miR-26a-5p, mmu-miR-1188-5p, mmu-miR-199a-5p, mmu-miR-466l-5p, mmu-miR-3069-3p, mmu-miR-135b-5p, mmu-miR-873a-5p, mmu-miR-466m-3p, mmu-miR-3102-5p, mmu-miR-297a-5p, mmu-miR-208b-3p, mmu-miR-16-5p, mmu-miR-362-3p, mmu-miR-19a-3p,
mmu-miR-202-5p, mmu-miR-532-5p, mmu-miR-294-3p, mmu-miR-505-5p, mmu-miR-500-3p, mmu-miR-759, mmu-miR-1941-5p, mmu-miR-466o-3p, mmu-miR-466f-3p, mmu-miR-106b-5p, mmu-miR-34c-5p, mmu-miR-129-2-3p, mmu-miR-139-5p, mmu-miR-1955-5p, mmu-miR-29b-3p, mmu-miR-34b-5p, mmu-miR-1264-3p, mmu-miR-3098-3p, mmu-miR-9-5p, mmu-miR-292a-5p, mmu-miR-155-5p, mmu-miR-466i-3p, mmu-miR-1981-5p, mmu-miR-302b-3p, mmu-miR-298-5p,
mmu-miR-541-5p, mmu-let-7b-5p, mmu-miR-195a-5p, mmu-miR-467f, mmu-miR-329-3p

microRNA set: intrinsic apoptotic signaling pathway in response to DNA damage (GO:0008630)
